Curated Gene Ontology annotations of one organism
Evidence codes: EXP inferred from experiment

gas vesicle shell (cellular component, GO:0033172)
- gvpA (Gas vesicle protein A): located in, EXP PMID:3098234

Organism: Microcystis sp. 'BC 84/1'
